Organism: Homo sapiens
Source: ChEA3 tissue library, lung
Content: genes co-expressed with the factor in samples of this tissue

Co-expressed genes (300):
SCAF11 ARID2 ERC1 AKAP9 CEP290 ATRX WNK1 UPF2 LRP6 PGGT1B CLDN1 MLLT10 EIF5B MYSM1 SON GOLGB1 PHC3 ADAMTS20 PLEKHA5 LARP4 MTATP6P19 PKN2 ZC3H13 PRRC2C NIPBL
ASXL2 ELK4 VPS4B PRP4K REV1 BDP1 THOC2 CENPC GCFC2 RBM26 SRRM1 STK38L PDS5B KIF21A DDX46 THRAP3 CCDC186 NR2C1 PPIG SCAPER USF3 FNBP4 ALMS1 CXADR LARP4B
GXYLT1 MMP20 HNRNPU ATR ZNF451 SCAF8 GCC2 DNAH14 SPICE1 ANKRD36B PATJ ANKRD17 TUT4 LRIG2 FAM133B WRN FOXJ3 THADA KAT6B IFT80 TNRC6B PRR14L PPP6R3 DDX6 TTC21B
RBM25 BAZ2B SMC5 NUFIP2 RANBP2 SKIL OR51Q1 TGS1 DHX36 PIBF1 BPTF FMO6P TBL1XR1 TCERG1 NFIA SRBD1 HNRNPA1P68 A2ML1 SOS1 BCLAF1 ZNF33A GOLGA4 ANKRD12 TSHZ2 C2CD5
PHIP EXOC6B PUS7L KRIT1 ZNF254 ZNF407 LCOR RIF1 NUP43 STXBP4 ZNF326 NAPEPLD MAP4K3 DROSHA MKLN1 CEP128 RNF169 NCOR1 SPIDR PRKAA1 ALG10B ZNF678 KMT2C LRCH3 XRN1
ESCO1 DPY19L4 CEP83 DBT LUC7L3 SIN3A RICTOR CT45A5 CCDC66 ZNF507 R3HDM1 HELZ DEPDC5 SENP6 EEA1 SPAST CCNT2 SMC6 ANKRD36 PRPF40A TRIP11 HNRNPA2B1 ANKHD1 MON2 TRAPPC8
MFN1 MARCHF7 SHPRH LRPPRC RP11-1023L17.1 ERCC6 CLASP1 HELLS SS18 CPNE8 PHF14 UBN2 U2SURP VPS13B EML4 KRT31 EP300 ZNF782 EVI5 NOTCH2NLA PCM1 WDR70 RBM33 APLF MTND2P2
MED13L RP11-22B23.1 GPBP1L1 NUP107 XRCC2 PRPF38B RNF217 TAS2R30 CDK13 RP11-30B1.1 RBM39 PPFIBP1 KDM5A RNPC3 BICD1 FBXO11 BRCA2 ITFG2 TM2D1 BOD1L1 ZNF280C PAXBP1 ZNF248 PTCD3 ACAP2
RSF1 PPP4R3B PRDM2 ZNF141 TULP4 AAK1 PGAP1 BCL11A ITPR2 SERINC5 MTR SEC23IP CEP192 ARID1B ZBTB44 BRWD1 SNX13 NOM1 N4BP2L2 SFT2D2 FRYL STAG1 DNAJC21 ARHGAP12 RBM19
NOL9 DDX18 CNTRL SETD2 GATAD2B TPR KIF16B ANGEL2 ZNF217 ERCC6L2 CPAP POMK LTN1 RP11-504P24.3 RTTN CWF19L2 SMARCC2 SLMAP KIAA1217 BRWD3 HIVEP1 DMTF1 YBX3 PMS2 REL
EPC1 RFX7 TMTC3 CCDC91 GTF2A1 DDI2 ULK4 LPP MTND6P18 KRR1 MTND4P26 LATS1 KMT5B COX11 CEP295 CHD6 ATXN2 ANKRD26 DENND6A DMD ATF7IP PHF3 CEP152 USP6NL CEP350
RC3H1 XIAP ZNF33B URI1 ASH1L SZT2 UBXN7 MGA RPAP3 TRPM7 RAD50 GTPBP10 MAP3K14 AGO3 ZNF37BP FXR1 RNGTT DDX12P MRTFB EDRF1 CTDSPL2 RAD51AP1 RBM28 CHD9 CACUL1

Transcription factor: AEBP2 (AE binding protein 2)
